# protein transport along microtubule to mitotic spindle pole body

Organism: Schizosaccharomyces pombe
Source: Gene Ontology annotations
Aspect: biological process
Evidence codes: IBA biological aspect of ancestor; IMP mutant phenotype; ISS sequence or structural similarity

The directed movement of a protein along a microtubule to the mitotic spindle pole body, mediated by motor proteins.

Genes annotated directly (4):
- spc34 (DASH complex subunit Spc34): involved in, ISS
- dam1 (DASH complex subunit Dam1): involved in, ISS
- dad2 (DASH complex subunit Dad2): involved in, ISS
- pkl1 (kinesin-14 family minus-end directed microtubule motor Pkl1): involved in, IMP PMID:25987607

Genes annotated directly: involved in, ISS; IBA (7):
ask1, dad1, dad3, dad4, dad5, duo1, spc19

Identifier: GO:1990976
Parent terms: is a protein localization to mitotic spindle pole body; is a protein transport along microtubule to spindle pole body
